Organism: Caenorhabditis elegans
Source: TransmiR v3, ChIP-seq

Level 1: binding at a predicted promoter (1):
cel-mir-249

Transcription factor: nhr-116 (Nuclear receptor)
